nuclear-transcribed mRNA catabolic process (GO:0000956)
Mus musculus, miEAA, GO Annotations indirect mature

microRNAs (44):
mmu-miR-17-5p, mmu-miR-804, mmu-miR-292a-5p, mmu-miR-3085-3p, mmu-miR-3083-5p, mmu-miR-136-5p, mmu-miR-3082-5p, mmu-miR-1195, mmu-miR-3089-5p, mmu-miR-3064-5p, mmu-miR-290a-5p, mmu-miR-298-5p, mmu-miR-590-3p, mmu-miR-10a-5p, mmu-miR-124-3p, mmu-miR-488-3p, mmu-miR-139-5p, mmu-miR-3473b, mmu-miR-149-5p, mmu-miR-223-3p, mmu-miR-669d-5p, mmu-miR-5135, mmu-miR-669b-5p, mmu-miR-706, mmu-miR-743a-3p,
mmu-miR-672-5p, mmu-miR-297a-5p, mmu-miR-10b-5p, mmu-miR-743b-3p, mmu-miR-339-5p, mmu-miR-759, mmu-miR-15a-5p, mmu-miR-544-5p, mmu-miR-471-3p, mmu-miR-709, mmu-miR-665-3p, mmu-miR-301b-3p, mmu-miR-21a-5p, mmu-miR-1264-3p, mmu-miR-146a-5p, mmu-miR-340-5p, mmu-miR-3108-5p, mmu-miR-677-5p, mmu-miR-1955-3p
